Other specified transient cerebral ischemias
Homo sapiens, Enrichr library DisGeNET

Set type: genes associated with a disease
Resource: https://www.disgenet.org

Genes (154):
ADAMTS1 ADAMTS4 ADARB1 AGER AGT AIFM1 ANK1 ANK2 APOE AQP4 ATF2 BAX BBC3 BCL2 BECN1 BEX3 BNIP3 C3 CASP3 CASP9 CAV1 CBL CCL2 CCL20 CCNH
CCR6 CEBPA CHKA CREB1 CREM CX3CL1 CX3CR1 CXCL12 DAXX DBN1 DFFB DUSP1 DUSP16 EED EIF2S1 ELANE ELK1 ENTPD1 EP300 EPO ERCC6 ESR1 ESR2 F11R FAS
FGFR1 FMR1 G6PD GHSR GJA1 GJB6 GLRX GSR H2AX HAVCR2 HIF1A HNRNPA2B1 HNRNPAB HRH2 HSF1 HSPA5 HSPA8 HSPB1 HTRA2 HTT ICAM1 IGF1 IKBKB IL10 IL1B
IL1RN ITGB3 JAK2 KCNJ10 KCNK2 KDM1A LMNA LPAR1 LTBP1 MADD MAP1LC3A MAP2K4 MAP3K5 MAP4K1 MBD1 MBD2 MBD3 MBP MCFD2 MDM2 MECP2 MFF MFN2 MMP2 MMP9
MT1A MT2A MT3 MYB NEFH NEFL NEFM NF1 NFKB1 NGB NGFR NOS1 NOS3 NQO1 NRXN1 OGG1 OPA1 OPTN PARP1 PAWR PAX6 PCNA PDE4D PLAT PLAU
PPARG PPP1R15A PPP1R9A PTAFR PTEN PTGER4 PTN PTPN5 RACK1 RPS6 SERPINE1 SGK1 SIN3A SIRT6 SLC17A6 SLC17A7 SLC17A8 SMPD3 STAT3 TERT TIA1 TIAL1 TNF TNFRSF1A TRPC6
TRPM2 UCP2 VWF XRCC1
